bouton
Drosophila melanogaster, Alliance of Genome Resources curated wild-type expression

A swelling specialized for the release of neurotransmitter that most commonly occurs along, or at the end of an axon.

Identifier: FBbt:00005116
Synonyms: synaptic bouton; terminal bouton
Parent terms: is a cell component; part of synapse
Child terms with annotated genes: NMJ bouton (29)

Genes expressed here (12):
- 14-3-3zeta (14-3-3zeta): (larval stage, immunohistochemistry) PMID:9292728; (embryonic stage 17, immunohistochemistry) PMID:9292728
- AP-2alpha (Adaptor Protein complex 2, alpha subunit): (larval stage, western) PMID:9285813
- Csp (Cysteine string protein): (adult stage, immunohistochemistry) PMID:8310297
- Dap160 (Dynamin associated protein 160): (third instar larval stage, immunohistochemistry) PMID:9668096
- fz2 (frizzled 2): (third instar larval stage, immunohistochemistry) PMID:12419243
- lap (like-AP180): (larval stage, protein expression) PMID:9883738
- nSyb (neuronal Synaptobrevin): (larval stage, protein expression) PMID:7546745
- Orc3 (Origin recognition complex subunit 3): (third instar larval stage, immunohistochemistry) PMID:10402193
- Rop (Ras opposite): (third instar larval stage, immunohistochemistry) PMID:7917291
- sca (scabrous): (first instar larval stage, in situ reporter) PMID:8893021
- Syx1A (Syntaxin 1A): (larval stage, protein expression) PMID:7546745
- wg (wingless): (third instar larval stage, immunohistochemistry) PMID:12419243

Further genes annotated to more specific terms (28):
Ank2, aPKC, baz, Burs, cac, cact, CadN, Cadps, Cbp53E, cora, dl, Fas2, gbb, Hip14, Nlg2, Nrx-1, nwk, Octbeta1R, Pak, par-1, par-6, spas, stau, Synj, Syx18,
Tip60, unc-13, WASp
